Transcription factor: NEUROG2 (neurogenin 2)
Species: Homo sapiens
Database: ChEA3 tissue library, circulatory
Content: genes co-expressed with the factor in samples of this tissue

Co-expressed genes (300):
PHF21B, TERT, LRRN4, LSR, PRSS22, ARHGEF16, TP73, BRSK2, MCIDAS, CSPG5, KIRREL2, SPINT2, ZIC2, MNX1, MAPK8IP2, USP43, UGT2B7, LARGE2, HOXC13, MANEAL, S100A2, KRT8, H2AB3, GALNT14, C1QL4,
H2AB2, RAB19, PDZK1IP1, CAMSAP3, CD70, ADGRB1, FBXO2, PDZD4, ASPNAT, VSTM1, LBX1, PAX2, GJB3, SFN, KCTD14, C1QL1, CAPSL, RHEBL1, NBEAP3, HMSD, MAD2L2, WFDC2, OTX1, LRTM2, ZBED10P,
GRB7, CDRT15P10, RTN4R, NOTUM, SLCO4A1, KREMEN2, AP1M2, CDC42BPG, KIAA0319, RASGEF1C, MT1JP, KIF2C, RECQL4, LHX1, BAIAP2L1, DDX27, IL22RA1, MYBL2, SLC48A1, CLPSL2, RAP1GAP, INSM2, CCNO, CITED4, PKMYT1,
KISS1R, HENMT1, LY6K, FAM241B, CATSPERZ, TRAIP, NCOR1P1, RBM11, MT1E, TINAG, CDT1, HES6, PLEKHG4B, MATN4, COL26A1, UCN2, RARRES2P6, RIPK4, C19orf33, NETO1, RIPPLY2, GAD1, DMKN, NELFCD, PROC,
IRX2-DT, IFNLR1, CTSV, HSD17B10, OR2B6, ENO1, SEPTIN14P12, FAM81A, FBXL16, MST1R, PRR5-ARHGAP8, RIMS3, NMU, PKP3, BEGAIN, EVPL, HOXD11, E2F1, AC007325.4, APOBEC3B, CA10, CYP4F29P, UBE2S, SACK1B, KRT16,
DBNDD2, CLDN1, KRT32, RPS6KA1, WDR62, FAHD2B, SYP, CATSPERQ, CRYBG2, E2F2, DLX1, ENTPD2, CNFN, ZBED2, GPRIN1, NSUN5, EEF1A2, PQBP1, TMEM52, PRKCZ, LA16C-60H5.7, UBE2C, COCH, STRA13, HKDC1,
HMGB2P1, TRIML1, GSS, KHDC1L, ACTR5, GRIN2C, TRIM7, WWC1, FAM43B, RHOV, KRT18, CYC1, DUSP9, DNAI1, PADI1, RBFA, BCL2L12, TNNT1, NUDT1, PIMREG, DRC10, HNF1B, CCNE1, CDCA5, GPRC5D,
SPDEF, NMD3P1, XK, CLPTM1L, RP1-34B20.4, NCAPH2, CHMP1A, GPR3, TOMM40, TMEM40, CLDN9, TRIP13, BRD9, ADRM1, RP11-501C14.7, TIMM17B, HUS1B, NRG2, TK1, B4GALNT1, RP13-726E6.2, MAP7, AUNIP, ZNF593, GREP1,
TMEM191B, CTAGE8, ITPKA, KAAG1, S100A6, PAFAH1B3, SLC29A2, PLP2, SUV39H1, POU5F1, DISP3, RP4-800M22.1, ADORA1, FAM169A, CDK5RAP1, F8A1, DLL3, OVOL2, SNRPB, GALR2, CELSR2, AC016292.3, TUBB8P7, CTNNBL1, MTG2,
RP11-22B23.1, SYNGR3, CIB2, SERPINA6, RP11-392E22.9, TIGD3, PDRG1, NUP210, GJB7, SYT8, HORMAD1, MT2A, PPFIA3, RPL8, SPATA33, ADM5, KRTAP2-4, DDX19B, IGFL1P1, RHOF, RP11-109N23.6, TUBB8B, LLGL2, RP11-149F8.3, CFAP144,
ATAD3B, HESX1, KLHDC4, ABCC6P2, SYNGR4, ELFN1, SSTR5, CCT5, PDF, AHCY, CFAP73, PADI2, IGFL1, DNAAF3, OR2W6P, BOP1, MT1XP1, RRP9, LRRC61, ACAA2, FAM25A, CORT, ACOT1, HSPBP1, TGM4,
SMIM45, ACD, ALOX12B, F12, CDK5R2, EGR4, HMCES, IGSF3, RRP1, IDH3B, ATOH7, FAM156B, HSD11B2, TMEM151A, TGFA, ARHGEF5, PCNA, CDC20, AKR7A3, FAM209A, MVD, ATAD3A, RFC2, DDR1, TMEM89
